# severe acute respiratory syndrome

Organism: Saccharomyces cerevisiae S288C
Source: Alliance of Genome Resources disease annotations
Evidence codes: IEA electronic annotation

A Coronavirus infectious disease that results in infection located in respiratory tract, has material basis in Severe acute respiratory syndrome coronavirus (SARS-CoV or SARS-CoV-1), a subtype of Betacoronavirus pandemicum, which is transmitted by droplet spread of respiratory secretions, transmitted by ingestion of contaminated food, or transmitted by fomites. The infection has symptom fever, has symptom headache, has symptom body aches, has symptom dry cough, and has symptom hypoxia.

Associated genes (1):
- TMA108 (Tma108p): marker via orthology, IEA based on ANPEP (Hsa)

Identifier: DOID:2945
Synonyms: SARS; SARS (Severe Acute Respiratory Syndrome); SARS-CoV infection
Parent terms: is a Coronavirus infectious disease; is a syndrome; is a Respiratory Tract Infections
